# macrocephaly-autism syndrome

Organism: Xenopus laevis
Source: Alliance of Genome Resources disease annotations
Evidence codes: IEA electronic annotation

A syndrome characterized by macrocephaly, facial phenotypes including square outline with frontal bossing, 'dished-out' midface, biparietal narrowing, and long philtrum, developmental delay and autism that has material basis in heterozygous mutation in the PTEN gene on chromosome 10q23.

Associated genes (2):
- pten.L (phosphatase and tensin homolog L homeolog): implicated via orthology, IEA based on PTEN (Hsa)
- pten.S (phosphatase and tensin homolog S homeolog): implicated via orthology, IEA based on PTEN (Hsa)

Identifier: DOID:0060867
Synonyms: autism spectrum disorder (ASD) with macrocephaly; autism spectrum disorder and macrocephaly; macrocephaly-intellectual disability-autism syndrome
Parent terms: is a autosomal dominant disease; is a autistic disorder; is a syndrome; is a Facies; is a Macrocephaly
